positive regulation of locomotion involved in locomotory behavior (GO:0090326)
Caenorhabditis elegans, WormEnrichr library GO Biological Process 2018

Set type: genes annotated to a Gene Ontology biological process

Genes (14):
- che-2 (WD_REPEATS_REGION domain-containing protein)
- csp-3 (Non-catalytic caspase homolog csp-3)
- egl-21 (Carboxypeptidase E)
- egl-3 (Neuroendocrine convertase 2)
- eipr-1 (EARP-interacting protein 1)
- rund-1 (RUN domain-containing protein)
- unc-108 (Ras-related protein Rab-2)
- usp-46 (Ubiquitin carboxyl-terminal hydrolase 46)
- vps-50 (Vps54_N domain-containing protein)
- vps-51 (Vacuolar protein sorting-associated protein 51 homolog)
- vps-52 (Vacuolar protein sorting-associated protein 52 homolog)
- vps-53 (Vacuolar protein sorting-associated protein 53 homolog)
- wdr-20 (WD repeat-containing protein 20 homolog;WD_REPEATS_REGION domain-containing protein)
- wdr-48 (WD repeat-containing protein 48 homolog)
